Organism: Mus musculus
Source: miEAA, miRWalk Organs mature

microRNAs (1):
mmu-miR-125b-5p

microRNA set: Embryonal Carcinoma Stem Cells
